Set: Abnormal Inferior Vena Cava Valve Morphology MP:0010490
Species: Mus musculus
Database: Enrichr library MGI Mammalian Phenotype Level 4 2024
Set type: genes associated with a phenotype
Resource: http://www.informatics.jax.org/

Genes (10):
Atg16l1, Cog6, Coro1c, Cyfip2, H13, Prmt7, Pth1r, Rpgrip1l, Ssr2, Trappc9
